SB-253228
Homo sapiens, Probes & Drugs

Targets (4):
- CSNK1D (casein kinase 1 delta): inhibitor; biochemical pActivity 6.3
- MAPK14 (mitogen-activated protein kinase 14): inhibitor; biochemical pActivity 6.4
- MAPKAPK2 (MAPK activated protein kinase 2): inhibitor; biochemical pActivity 6.9
- CSNK1E (casein kinase 1 epsilon): inhibitor; biochemical pActivity 5.9
